Relations of Homo sapiens C2orf73 in curated interaction databases, through Pathway Commons

C2orf73 interacts with ABRAXAS2 (BioGRID) [PMID 33961781]; ATG3 (BioGRID) [PMID 33961781]; BABAM1 (BioGRID) [PMID 33961781]; BABAM2 (BioGRID) [PMID 33961781]; BRCC3 (BioGRID) [PMID 33961781]; CREB1 (BioGRID) [PMID 33961781]; DHX16 (BioGRID) [PMID 33961781]; FCHSD2 (IntAct/BioGRID) [PMID 18654987]; FYN (BioGRID) [PMID 33961781]; GALE (BioGRID) [PMID 33961781]; HABP4 (BioGRID) [PMID 33961781]; HSPB1 (IntAct/BioGRID) [PMID 25277244]; MCTS1 (BioGRID) [PMID 33961781]; MGME1 (BioGRID) [PMID 33961781]; MTHFD2 (BioGRID) [PMID 33961781]; NDRG1 (BioGRID) [PMID 33961781]; NEK9 (BioGRID) [PMID 33961781]; SH3BP4 (IntAct/BioGRID) [PMID 18654987]; SLTM (BioGRID) [PMID 33961781]; TXN2 (BioGRID) [PMID 33961781].